Gene list: AKT1
Species: Homo sapiens
Database: Harmonizome dataset PhosphoSitePlus Substrates of Kinases
Description: v-akt murine thymoma viral oncogene homolog 1. The serine-threonine protein kinase encoded by the AKT1 gene is catalytically inactive in serum-starved primary and immortalized fibroblasts. AKT1 and the related AKT2 are activated by platelet-derived growth factor. The activation is rapid and specific, and it is abrogated by mutations in the pleckstrin homology domain of AKT1. It was shown that the activation occurs through phosphatidylinositol 3-kinase. In the developing nervous system AKT is a critical mediator of growth factor-induced neuronal survival. Survival factors can suppress apoptosis in a transcription-independent manner by activating the serine/threonine kinase AKT1, which then phosphorylates and inactivates components of the apoptotic machinery. Mutations in this gene have been associated with the Proteus syndrome. Multiple alternatively spliced transcript variants have been found for this gene. [provided by RefSeq, Jul 2011] (NCBI Entrez Gene Database, 207)
Link: http://www.ncbi.nlm.nih.gov/gene/207
Set type: kinase
Association: substrate-kinase associations from low-throughput or high-throughput phosphoproteomics data
Measurement: association by data aggregation

Genes (180):
ACLY, KHSRP, HK2, MST1R, ALYREF, PDCD4, SP1, CARHSP1, GATA2, MXD1, PDE3B, RICTOR, CREBBP, PIKFYVE, TCF3, HJURP, NHEJ1, CDK2, FOXO3, PEA15, ITGB3, WEE1, TSC2, PDE3A, AKT1,
XIAP, LMNA, CYTH3, MAP3K11, EIF2AK3, TAL1, MDM2, SYTL1, CHUK, HSPB1, SSB, MAP3K12, SOX2, LTB4R2, MAP3K8, USP4, PLCG1, GLI2, TP53RK, ADRB2, CBY1, TIAM1, TOPBP1, GSK3B, GATA1,
S1PR1, EZH2, FOXO4, NOS3, RAC1, CTNND2, ZFP36L1, ESR2, YWHAZ, NR4A1, EPHA2, RUNX2, HNRNPA1, CLK2, WNK1, HTT, ZYX, RNF11, CHEK1, ACIN1, EIF4B, USP8, RGCC, AR, SRPK2,
TBC1D1, RARA, EP300, SKI, KAT6A, H3C1, PHF20, GSK3A, PFKFB3, CYTH2, COPS6, MDM4, ATXN1, CDCA7, AKT1S1, FANCA, CTNNB1, GRIN2C, TWIST1, HMOX1, ACAP1, CDKN1A, ARHGAP22, CDKN1B, MAP3K5,
SIK2, EDC3, RPS3, NCF1, CFLAR, PFKFB2, ULK1, BCL10, TKT, ILF3, CSNK2A1, PALLD, CELF1, BMI1, YAP1, PAK1, PACS2, NR3C1, STK3, H2BC3, CDC25B, RAF1, SLC9A1, FOXA2, DIABLO,
VCP, DOCK6, SH3BP4, PTPN1, CCT2, PTK2, AGAP2, YBX1, RPS6, CASP9, CDKN1C, PPP1CA, PHB1, FLNC, ARFIP2, IRAK1, GRB10, VIM, IRS1, DNMT1, NDRG2, STK4, GOLGA3, PCBP1, BECN1,
HTRA2, H3-3B, RANBP3, KCNH2, SH3RF1, BCL2L11, TERT, BAD, TTC3, TBC1D4, CCDC88A, EGFR, PPARGC1A, MTOR, NIBAN1, ESRRG, BTK, MAP2K4, METTL1, NUAK1, NCOR1, BRCA1, GAB2, FOXG1, FOXO1,
ESR1, NF2, PRPH, TERF1, BRAF
